# Homocystinuria

Organism: Homo sapiens
Source: Human Phenotype Ontology gene annotations

An increased concentration of homocystine in the urine.

Genes with this phenotype in their diseases (10):
- MTR (5-methyltetrahydrofolate-homocysteine methyltransferase): methylcobalamin deficiency type cblG (OMIM:250940, 3/3)
- ABCD4 (ATP binding cassette subfamily D member 4): methylmalonic acidemia with homocystinuria, type cblJ (OMIM:614857, 2/2)
- MMADHC (metabolism of cobalamin associated D): methylmalonic aciduria and homocystinuria type cblD (OMIM:277410, 3/3)
- LMBRD1 (LMBR1 domain containing 1): methylmalonic aciduria and homocystinuria type cblF (OMIM:277380)
- PRDX1 (peroxiredoxin 1): methylmalonic aciduria and homocystinuria type cblC (OMIM:277400)
- MMACHC (metabolism of cobalamin associated C): methylmalonic aciduria and homocystinuria type cblC (OMIM:277400)
- MTRR (5-methyltetrahydrofolate-homocysteine methyltransferase reductase): methylcobalamin deficiency type cblE (OMIM:236270)
- MTHFR (methylenetetrahydrofolate reductase): homocystinuria due to methylene tetrahydrofolate reductase deficiency (OMIM:236250); Homocystinuria due to methylene tetrahydrofolate reductase deficiency (ORPHA:395, very frequent)
- HCFC1 (host cell factor C1): methylmalonic acidemia with homocystinuria, type cblX (OMIM:309541, occasional)
- CBS (cystathionine beta-synthase): classic homocystinuria (OMIM:236200)

Genes in whose patients this phenotype was looked for and not seen (3):
- MMADHC : methylmalonic acidemia cblD type (OMIM:620953, 0/2)
- THAP11 (THAP domain containing 11): Methylmalonic Aciduria and Homocystinuria, cblL Type (OMIM:620940, 0/1)
- ASPH (aspartate beta-hydroxylase): facial dysmorphism-lens dislocation-anterior segment abnormalities-spontaneous filtering blebs syndrome (OMIM:601552, 0/2)

Identifier: HP:0002156
Synonyms: High urine homocystine levels
Parent terms: is a Increased sulfur amino acid level in urine
